Organism: Homo sapiens
Source: MSigDB 2026.2.Hs, GO biological process

Members (24):
SELENON IGF1 MYOD1 SKI HDAC9 MYOG ACTN3 PPP3CB PPP3CA KLHL40 LMOD3 PLEC MYORG TMEM182 CNTNAP1 FBXO22 COL6A1 MYF5 NACA ACTA1 RYR1 SHOX2 CAV2 MYF6

Set: GOBP_MYOTUBE_CELL_DEVELOPMENT
myotube cell development
Exact source: GO:0014904
